Organism: Arabidopsis thaliana
Source: Plant Cistrome DAP-seq (O'Malley et al. 2016)
Assay: DAP-seq on native, methylated leaf genomic DNA
Peaks: 4570
Target rule: peak summit from 1,000 bp upstream to 200 bp downstream of the gene start

Genes with a peak near their start (1856):
2-Cys Prx B, AAE5, AAP8, AAT, ABA1, ABCB12, ABCB2, ABCB29, ABCC7, ABCG31, ABCG32, ABCG4, ABCG8, ABCI7, ABF3, ABO5, ABR1, ACBP3, ACBP4, ACBP5, ACD11, ACDO1, ACI1, ACR11, ACX2,
ADNT1, ADS1, ADSS, AFH1, AFH14, AGC1.7, AGL62, AGO1, AGO3, AGO4, AGP15, AGP23, AGT2, AIP2, AK-LYS1, AKINBETA1, AKN2, AlaAT1, ALKBH2, AMT1;3, ANT1, AOC1, AOX1A, APC8, APEM9,
ARF1, ARFD1A, ARL1, ARO4, ARP6, ARR6, ASA1, ASA2, ASHR2, ASN1, ASP1, AT-HF, AT-IE, AT1G01250, AT1G01453, AT1G01570, AT1G01760, AT1G01810, AT1G01870, AT1G01910, AT1G01920, AT1G02060, AT1G02110, AT1G02330, AT1G02620,
AT1G03020, AT1G03022, AT1G03280, AT1G03365, AT1G03570, AT1G03687, AT1G03810, AT1G03890, AT1G03910, AT1G04320, AT1G04425, AT1G04445, AT1G04590, AT1G04778, AT1G04810, AT1G04930, AT1G04945, AT1G05080, AT1G06002, AT1G06090, AT1G06380, AT1G06710, AT1G06840, AT1G06880, AT1G06900,
AT1G07070, AT1G07310, AT1G07476, AT1G07500, AT1G08270, AT1G08280, AT1G08710, AT1G08800, AT1G09010, AT1G09660, AT1G10000, AT1G10020, AT1G10320, AT1G10330, AT1G10390, AT1G10770, AT1G11100, AT1G11110, AT1G11220, AT1G11380, AT1G11540, AT1G11630, AT1G11640, AT1G11660, AT1G11930,
AT1G12030, AT1G12130, AT1G12500, AT1G12800, AT1G12855, AT1G13610, AT1G13820, AT1G14225, AT1G14340, AT1G14345, AT1G14470, AT1G14686, AT1G14780, AT1G15015, AT1G15150, AT1G15165, AT1G15170, AT1G15230, AT1G15240, AT1G15385, AT1G15450, AT1G15710, AT1G15825, AT1G15930, AT1G15970,
AT1G16445, AT1G16630, AT1G16650, AT1G16740, AT1G17350, AT1G17520, AT1G17640, AT1G17665, AT1G18090, AT1G18270, AT1G18280, AT1G18680, AT1G18830, AT1G18910, AT1G18940, AT1G19020, AT1G19025, AT1G19210, AT1G19230, AT1G19460, AT1G19470, AT1G19490, AT1G19650, AT1G19680, AT1G19710,
AT1G20290, AT1G20300, AT1G20310, AT1G20370, AT1G20515, AT1G21327, AT1G21770, AT1G21990, AT1G23037, AT1G23201, AT1G23300, AT1G23390, AT1G23590, AT1G23660, AT1G23750, AT1G24040, AT1G24050, AT1G24350, AT1G25360, AT1G27050, AT1G27135, AT1G27150, AT1G27580, AT1G27590, AT1G27880,
AT1G28060, AT1G28540, AT1G29250, AT1G29530, AT1G29540, AT1G29570, AT1G29760, AT1G29950, AT1G29951, AT1G29952, AT1G30755, AT1G30757, AT1G30800, AT1G30845, AT1G30880, AT1G30890, AT1G31335, AT1G31835, AT1G31840, AT1G31870, AT1G32172, AT1G32420, AT1G32570, AT1G33110, AT1G33250,
AT1G33350, AT1G34580, AT1G35880, AT1G36980, AT1G42430, AT1G42480, AT1G43245, AT1G44125, AT1G44414, AT1G44770, AT1G44780, AT1G44960, AT1G45110, AT1G45160, AT1G45165, AT1G47271, AT1G47310, AT1G47497, AT1G47900, AT1G48200, AT1G48210, AT1G48570, AT1G48750, AT1G48870, AT1G48950,
AT1G49100, AT1G49170, AT1G49380, AT1G49520, AT1G49650, AT1G49680, AT1G49980, AT1G50270, AT1G50510, AT1G51370, AT1G51405, AT1G51430, AT1G51580, AT1G51650, AT1G51990, AT1G52750, AT1G52780, AT1G52910, AT1G53010, AT1G53080, AT1G53290, AT1G53325, AT1G53330, AT1G53780, AT1G53785,
AT1G54120, AT1G54680, AT1G54700, AT1G55030, AT1G55090, AT1G55205, AT1G55530, AT1G55880, AT1G55890, AT1G55930, AT1G56140, AT1G56180, AT1G57720, AT1G57770, AT1G58060, AT1G59710, AT1G60010, AT1G60380, AT1G61920, AT1G62150, AT1G62160, AT1G62730, AT1G62790, AT1G62863, AT1G62970,
AT1G63240, AT1G63810, AT1G63980, AT1G64107, AT1G64120, AT1G64130, AT1G64490, AT1G65020, AT1G65070, AT1G65080, AT1G65230, AT1G66130, AT1G66820, AT1G67020, AT1G67470, AT1G67785, AT1G67792, AT1G68200, AT1G68238, AT1G68580, AT1G69000, AT1G69480, AT1G70020, AT1G70110, AT1G70120,
AT1G70209, AT1G70220, AT1G70350, AT1G70360, AT1G70380, AT1G70420, AT1G70650, AT1G71140, AT1G71180, AT1G71280, AT1G71290, AT1G71850, AT1G72020, AT1G72030, AT1G72160, AT1G72170, AT1G72270, AT1G72530, AT1G72790, AT1G72855, AT1G73050, AT1G73110, AT1G73320, AT1G73430, AT1G73550,
AT1G73560, AT1G73570, AT1G74060, AT1G74240, AT1G74330, AT1G74780, AT1G74929, AT1G75000, AT1G75335, AT1G75360, AT1G75420, AT1G75640, AT1G75650, AT1G75890, AT1G76200, AT1G76250, AT1G76720, AT1G77020, AT1G77122, AT1G77420, AT1G77480, AT1G77550, AT1G77570, AT1G77730, AT1G78230,
AT1G78265, AT1G78760, AT1G78910, AT1G78990, AT1G79020, AT1G79070, AT1G79075, AT1G79210, AT1G79220, AT1G79260, AT1G79520, AT1G79915, AT1G80140, AT1G80325, AT1G80720, AT1G80831, AT1G80960, AT2G01010, AT2G01023, AT2G01220, AT2G02061, AT2G02370, AT2G02400, AT2G02410, AT2G02570,
AT2G03250, AT2G04090, AT2G04230, AT2G04235, AT2G04790, AT2G06000, AT2G08986, AT2G13422, AT2G14878, AT2G15610, AT2G15630, AT2G16200, AT2G16510, AT2G16520, AT2G16710, AT2G17033, AT2G17350, AT2G17360, AT2G17590, AT2G17630, AT2G17650, AT2G18400, AT2G18410, AT2G18900, AT2G19180,
AT2G19572, AT2G19630, AT2G20210, AT2G20360, AT2G20590, AT2G20920, AT2G21130, AT2G21195, AT2G21237, AT2G21290, AT2G21690, AT2G21700, AT2G22270, AT2G22530, AT2G23060, AT2G23110, AT2G23118, AT2G23120, AT2G23321, AT2G23390, AT2G23540, AT2G24395, AT2G24410, AT2G24560, AT2G25310,
AT2G25560, AT2G25570, AT2G25760, AT2G25800, AT2G27290, AT2G27480, AT2G28450, AT2G28460, AT2G28600, AT2G29810, AT2G30000, AT2G30220, AT2G30320, AT2G30550, AT2G30560, AT2G31018, AT2G31100, AT2G31920, AT2G32415, AT2G32600, AT2G33006, AT2G33010, AT2G33180, AT2G33550, AT2G33793,
AT2G33847, AT2G34530, AT2G34580, AT2G34585, AT2G34590, AT2G34740, AT2G34970, AT2G34990, AT2G35040, AT2G35050, AT2G35075, AT2G35410, AT2G35540, AT2G35900, AT2G36026, AT2G36200, AT2G36950, AT2G37240, AT2G37370, AT2G37585, AT2G37840, AT2G38100, AT2G38240, AT2G38330, AT2G39280,
AT2G39300, AT2G39410, AT2G39520, AT2G39640, AT2G40010, AT2G40020, AT2G40050, AT2G40450, AT2G40760, AT2G41120, AT2G41130, AT2G41225, AT2G41451, AT2G41640, AT2G41760, AT2G41810, AT2G41905, AT2G41960, AT2G42080, AT2G42650, AT2G42670, AT2G42720, AT2G42770, AT2G42780, AT2G43140,
AT2G43370, AT2G43540, AT2G43550, AT2G44130, AT2G44195, AT2G44255, AT2G44420, AT2G44630, AT2G44640, AT2G44660, AT2G44730, AT2G44860, AT2G44870, AT2G44930, AT2G45315, AT2G45620, AT2G45920, AT2G46060, AT2G46220, AT2G46290, AT2G46300, AT2G46308, AT2G46662, AT2G46900, AT2G46915,
AT2G46930, AT2G47090, AT2G47360, AT2G47844, AT2G47850, AT2G47870, AT2G47960, AT2G48060, AT2G48080, AT3G01210, AT3G01430, AT3G01472, AT3G01620, AT3G01630, AT3G01705, AT3G01720, AT3G01850, AT3G01860, AT3G01920, AT3G02030, AT3G02120, AT3G02420, AT3G02430, AT3G02645, AT3G02650,
AT3G02740, AT3G02760, AT3G02790, AT3G02890, AT3G03150, AT3G03180, AT3G03341, AT3G03350, AT3G04350, AT3G04490, AT3G04525, AT3G04600, AT3G04650, AT3G04732, AT3G05540, AT3G05545, AT3G05570, AT3G05937, AT3G06142, AT3G06160, AT3G06320, AT3G06570, AT3G06665, AT3G06962, AT3G07250,
AT3G07340, AT3G07522, AT3G07910, AT3G08530, AT3G08630, AT3G08640, AT3G08870, AT3G08880, AT3G09410, AT3G09430, AT3G09440, AT3G09550, AT3G09570, AT3G09585, AT3G09630, AT3G09750, AT3G09980, AT3G10030, AT3G10526, AT3G10530, AT3G10680, AT3G10986, AT3G11250, AT3G11450, AT3G11460,
AT3G11470, AT3G11640, AT3G12260, AT3G13175, AT3G13223, AT3G13224, AT3G13226, AT3G13228, AT3G13500, AT3G13740, AT3G13840, AT3G13845, AT3G13882, AT3G14075, AT3G14172, AT3G14670, AT3G15040, AT3G15055, AT3G15180, AT3G15200, AT3G15260, AT3G15290, AT3G15534, AT3G15780, AT3G15920,
AT3G15930, AT3G16300, AT3G17720, AT3G18190, AT3G18230, AT3G18310, AT3G19200, AT3G19400, AT3G19520, AT3G19630, AT3G20300, AT3G20390, AT3G20460, AT3G21215, AT3G21620, AT3G21755, AT3G22410, AT3G22490, AT3G22980, AT3G23460, AT3G23940, AT3G24040, AT3G24506, AT3G24508, AT3G25060,
AT3G25210, AT3G25270, AT3G25805, AT3G26130, AT3G26147, AT3G26610, AT3G26700, AT3G26990, AT3G27120, AT3G27230, AT3G27270, AT3G27290, AT3G27330, AT3G27340, AT3G27416, AT3G27420, AT3G27540, AT3G28200, AT3G28330, AT3G29300, AT3G29644, AT3G31068, AT3G41761, AT3G42660, AT3G42860,
AT3G44240, AT3G44400, AT3G44830, AT3G45310, AT3G45770, AT3G45880, AT3G46080, AT3G47020, AT3G47030, AT3G47341, AT3G47380, AT3G47830, AT3G47890, AT3G48800, AT3G48810, AT3G49490, AT3G49820, AT3G50030, AT3G50270, AT3G50790, AT3G50880, AT3G51110, AT3G51560, AT3G51570, AT3G51870,
AT3G52105, AT3G52260, AT3G52470, AT3G52520, AT3G52610, AT3G52730, AT3G52765, AT3G52860, AT3G52960, AT3G53600, AT3G53630, AT3G53930, AT3G54100, AT3G54470, AT3G54510, AT3G54625, AT3G54630, AT3G54940, AT3G55600, AT3G55680, AT3G55690, AT3G55720, AT3G55780, AT3G56020, AT3G56050,
AT3G56120, AT3G56130, AT3G56810, AT3G57210, AT3G57220, AT3G57570, AT3G57700, AT3G57730, AT3G57740, AT3G58020, AT3G58110, AT3G58140, AT3G58193, AT3G58196, AT3G58250, AT3G58440, AT3G58450, AT3G58600, AT3G58610, AT3G58630, AT3G58660, AT3G58676, AT3G58760, AT3G58795, AT3G59068,
AT3G59300, AT3G59630, AT3G59640, AT3G59980, AT3G60180, AT3G60200, AT3G60260, AT3G60320, AT3G60410, AT3G60966, AT3G60980, AT3G61010, AT3G61560, AT3G61660, AT3G61670, AT3G61680, AT3G61825, AT3G62200, AT3G62360, AT3G62370, AT3G62620, AT3G62710, AT3G62870, AT3G62950, AT3G63020,
AT3G63380, AT3G63400, AT4G00305, AT4G00840, AT4G00905, AT4G01040, AT4G01328, AT4G01400, AT4G01410, AT4G01575, AT4G02370, AT4G02725, AT4G02760, AT4G02820, AT4G02940, AT4G03100, AT4G03120, AT4G03460, AT4G04925, AT4G05090, AT4G07950, AT4G08330, AT4G08867, AT4G08960, AT4G09160,
AT4G09520, AT4G09630, AT4G09649, AT4G09810, AT4G10030, AT4G10740, AT4G10950, AT4G11160, AT4G11270, AT4G11450, AT4G11655, AT4G11745, AT4G11790, AT4G11870, AT4G12060, AT4G13010, AT4G13330, AT4G13630, AT4G13710, AT4G13720, AT4G13820, AT4G14190, AT4G14226, AT4G14230, AT4G14240,
AT4G14260, AT4G14270, AT4G14730, AT4G14820, AT4G15000, AT4G15810, AT4G15820, AT4G16162, AT4G16710, AT4G16748, AT4G17453, AT4G17540, AT4G17760, AT4G18460, AT4G18465, AT4G18810, AT4G18815, AT4G18940, AT4G19900, AT4G19970, AT4G20006, AT4G20760, AT4G21065, AT4G21310, AT4G21580,
AT4G21820, AT4G22240, AT4G22350, AT4G22592, AT4G22720, AT4G22860, AT4G23103, AT4G24100, AT4G24175, AT4G24231, AT4G24320, AT4G24380, AT4G24880, AT4G25386, AT4G25410, AT4G26310, AT4G26860, AT4G26870, AT4G27350, AT4G27530, AT4G27875, AT4G28020, AT4G28200, AT4G28430, AT4G29030,
AT4G29250, AT4G29310, AT4G30097, AT4G30100, AT4G30150, AT4G30630, AT4G31010, AT4G31420, AT4G31980, AT4G32510, AT4G32785, AT4G33060, AT4G33355, AT4G33370, AT4G33467, AT4G33770, AT4G34265, AT4G34320, AT4G34690, AT4G34910, AT4G34960, AT4G35510, AT4G35725, AT4G35730, AT4G36530,
AT4G36750, AT4G36808, AT4G37110, AT4G38030, AT4G38040, AT4G38090, AT4G38092, AT4G38552, AT4G38560, AT4G38660, AT4G38670, AT4G38780, AT4G38781, AT4G38825, AT4G39240, AT4G39404, AT4G39550, AT4G39590, AT4G39672, AT4G39700, AT4G39720, AT4G39930, AT5G01175, AT5G01595, AT5G01710,
AT5G01712, AT5G01880, AT5G01881, AT5G01910, AT5G02090, AT5G02280, AT5G02570, AT5G02615, AT5G02960, AT5G03345, AT5G03460, AT5G03560, AT5G03590, AT5G03660, AT5G03930, AT5G04000, AT5G04047, AT5G04050, AT5G04160, AT5G04170, AT5G04420, AT5G04885, AT5G04970, AT5G05190, AT5G05370,
AT5G05450, AT5G05480, AT5G05710, AT5G05985, AT5G06210, AT5G06220, AT5G06280, AT5G06700, AT5G06755, AT5G07090, AT5G07650, AT5G08200, AT5G08415, AT5G08420, AT5G08540, AT5G08720, AT5G08780, AT5G09240, AT5G09380, AT5G09390, AT5G09560, AT5G09655, AT5G10060, AT5G10130, AT5G10625,
AT5G10700, AT5G10710, AT5G11230, AT5G11310, AT5G11620, AT5G11840, AT5G11980, AT5G12010, AT5G14011, AT5G14050, AT5G14230, AT5G14440, AT5G14450, AT5G14540, AT5G14720, AT5G14900, AT5G15060, AT5G15070, AT5G15190, AT5G15500, AT5G15510, AT5G16235, AT5G16285, AT5G16286, AT5G16340,
AT5G16375, AT5G16860, AT5G16890, AT5G17070, AT5G17560, AT5G17630, AT5G17660, AT5G17670, AT5G18180, AT5G18210, AT5G18380, AT5G18390, AT5G18525, AT5G18540, AT5G18780, AT5G18790, AT5G19025, AT5G19050, AT5G19110, AT5G19370, AT5G19570, AT5G19900, AT5G19930, AT5G19940, AT5G20060,
AT5G20110, AT5G20370, AT5G20660, AT5G20740, AT5G20890, AT5G21020, AT5G21105, AT5G22140, AT5G22150, AT5G22340, AT5G22620, AT5G22870, AT5G23250, AT5G23920, AT5G24155, AT5G24500, AT5G24570, AT5G25070, AT5G25080, AT5G25440, AT5G25450, AT5G25570, AT5G25800, AT5G25990, AT5G26180,
AT5G26330, AT5G26717, AT5G26830, AT5G27510, AT5G27650, AT5G27860, AT5G27980, AT5G27990, AT5G30495, AT5G32470, AT5G35370, AT5G35375, AT5G35930, AT5G37050, AT5G37667, AT5G38197, AT5G38212, AT5G38370, AT5G38680, AT5G38980, AT5G38990, AT5G39020, AT5G39535, AT5G40645, AT5G40660,
AT5G40670, AT5G40720, AT5G40847, AT5G40860, AT5G40960, AT5G40970, AT5G41760, AT5G41765, AT5G41770, AT5G41940, AT5G41980, AT5G42950, AT5G43245, AT5G43590, AT5G43960, AT5G44540, AT5G44760, AT5G45200, AT5G45790, AT5G45973, AT5G46020, AT5G46380, AT5G46390, AT5G46430, AT5G46730,
AT5G46910, AT5G47030, AT5G47090, AT5G47690, AT5G48590, AT5G49138, AT5G49430, AT5G49435, AT5G49555, AT5G49560, AT5G50780, AT5G50860, AT5G50915, AT5G51380, AT5G51560, AT5G51900, AT5G51920, AT5G52420, AT5G53080, AT5G53260, AT5G53440, AT5G53800, AT5G53850, AT5G53895, AT5G54030,
AT5G54870, AT5G55040, AT5G55060, AT5G55210, AT5G55220, AT5G55460, AT5G55505, AT5G55508, AT5G55580, AT5G55610, AT5G55670, AT5G57410, AT5G57510, AT5G57535, AT5G58210, AT5G58330, AT5G58340, AT5G58480, AT5G59060, AT5G59070, AT5G59140, AT5G59770, AT5G59940, AT5G60460, AT5G60548,
AT5G60670, AT5G60700, AT5G60840, AT5G61180, AT5G61412, AT5G61490, AT5G61495, AT5G61630, AT5G61660, AT5G61865, AT5G62080, AT5G62200, AT5G62370, AT5G62650, AT5G62930, AT5G63000, AT5G63010, AT5G63080, AT5G63085, AT5G63380, AT5G63620, AT5G63690, AT5G64320, AT5G64540, AT5G64541,
AT5G64640, AT5G64710, AT5G64730, AT5G64820, AT5G65120, AT5G65180, AT5G65340, AT5G65400, AT5G65495, AT5G65560, AT5G65570, AT5G66420, AT5G66558, AT5G66562, AT5G66564, AT5G66567, AT5G66840, AT5G66860, AT5G67010, AT5G67020, AT5G67170, AT5G67411, AT5G67430, AtCDC48C, ATE1,
ATE2, ATERDJ3A, ATGSTF13, ATH9, ATL63, ATMAP4K ALPHA1, ATP-PRT2, ATPC2, ATPQ, ATRER1C1, ATS2, AtS40-3, ATSERAT3;1, ATSMC2, ATSUV3, ATVPS33, AUG7, AVA-P4, B73, BARD1, BBX10, BBX13, BBX16, BCDH BETA1, BGLU19,
BGLU46, BIM2, BIO2, BPG2, BPM4, BPS2, BRCA2(IV), BSK1, bZIP16, BZIP25, bZIP42, CalS7, Cand6, Cand7, CAT5, CAX2, CBSX4, CCD7, CCR1, CCS, CDC48C, CDKC2, CHR1, CIB22, CIL,
CIPK23, CIPK7, CKA1, CKA2, CKB1, CKS, CKX3, CKX7, CLE17, CLE40, CLE41, CLH1, CLPB3, CLUB, COAD, CPK16, CPNIFS, CRD1, CRY3, CSLB01, CSLD6, CSR1, CUE1, CXIP4, CYCB1;3,
CYP38, CYP707A4, CYP709B2, CYP71B21, CYP71B9, DAA1, DAU2, DDB2, DEAR2, DEL1, DER2.1, DFB, DFO, DHAR3, DHDPS1, DHNAT2, DIN11, DREB2B, DRS1, DUF7, E1 ALPHA, E2F3, EC1.5, EDA10, EDA8,
EDR2, EIF2, EIF2 GAMMA, EIL3, ELF7, ELO3, EMB1303, emb1473, emb1796, EMB1923, emb2171, EMB2219, EMB2369, EMB2421, emb2458, EMB2654, emb2735, emb2737, EMB2752, EMB3143, EMB3144, ENO1, ENODL17, ENODL18, ENODL19,
ENODL2, ENODL7, EPS1, ERF-1, ERF10, ERF11, ERL1, ERL2, ERS2, ESE1, ETFBETA, EXO70B2, EXO70G2, EXO84B, EXP3, EXPA9, FAD5, FAS2, FBA4, FBH2, FBS4, FEZ, FH4, FHIT, FHY1,
FIS1B, FKBP15-2, FLA17, FOLT1, FRI, FRL2, FRO3, FTRA1, FtsHi1, FUT12, GAMMA-H2AX, GAMMA-TIP, GASA5, GATA15, GATA3, GAUT3, GCH, GCL1, GCL2, GCN2, GDPD5, GDU1, GEA6, GEK1, GG1,
GIF3, GIP1, GlcNAc1pUT1, GLDP2, GLR1.4, GLT1, GONST2, GPAT6, GPDHC1, GPT, GRIK2, GRX480, GSL1, GTE8, GUN4, GUN5, HA2, HAC1, HAG1, HAG2, HB-1, HB-7, HDT4, HEB1, HEN2,
HHP3, HIT1, HIT3, HK5, HKL1, HKL3, HLS1, HOS15, HP6, HRD, HSA32, HSD6, HSF1, HSP1, HVA22K, HXK2, IAA16, IAA6, IAR4, ICK1, ICK3, ICK5, ILP1, IM, IMD1,
IMD2, IMD3, IMPL1, IMS1, IPK2a, IPP2, IQD27, IQD5, IREG2, ISPF, J20, KAT3, KDTA, KLCR1, KRP2, KRP6, KTF1, LACS6, LARP6a, LARP6c, LAX1, LBD11, LBD20, LBD4, LCBK2,
LEW3, LFR, Lhca6, LHT7, LOH1, LON3, LPA1, LpxD1, LRX3, LSM1B, LSP1, LST8-1, LSU3, LTI30, LTP, LUL3, LUL4, MAA3, MAC5A, MAP1D, MAPKKK15, MAPKKK18, MBD11, MBD4, MBD8,
MBF1A, MCM5, MED22B, MEE12, MEE23, MEE32, MEF8, MEI1, MENG, MES9, MGP2, MGP3, MGT4, MGT5, MIF3, MIR161, MIR166c, MIR172b, MIR447a, MIR777, MIR845a, MIR864, MKK5, MLO13, MPK17,
MRB1, MRH2, MRPL11, MS5, MSR2, mtACP3, MTM2, MTR4, MURE, MUTE, MYB25, MYB78, NAC004, NAC027, NAC032, NAGS2, NAP12, NAP7, NAS1, NCED3, NdhT, NDL1, NDL3, NDPK2, NEF1,
NEK3, NET3A, NF-YB11, NF-YC5, NF-YC7, NFD6, NFU2, NFU4, NHL3, NHX5, NIC2, NOF1, NOXY2, NPC1, NPX1, NQR, NRAMP1, NRAMP3, NRPA1, NRPD2A, NRPD2B, NRPE7, NRT1.1, NS1, NTH2,
NTM1, NTMC2T5.1, NTRA, NTRB, NTT, NUDT21, NUDT22, NUDX19, NUDX25, OBE1, OGG1, OHP, OLEO1, ORA47, ORC6, ORG1, ORP1A, OTC, OTP43, OVA9, OWL1, P5CS1, PAD3, PAKRP1, PAM68,
PAP23, PAP9, PBD2, PCFS4, PCR1, PDAT, PDC3, PDE320, PDF1A, PDIL5-1, PDS1, PDV1, PDX2, PEP, PERK14, PERK3, PEX13, PEX19-2, PEX5, PFC1, PFK2, PGGT-I, PGM, PGP1, PHOS32,
PHOT2, Phox4, PHT3;1, PIF3, PIFI, PIN1, PIN1AT, PIP1;5, PIPK11, PIRL2, PK1, PLA-I{beta]2, PLDP2, PLL3, PLP3b, PLS, PME2, PME3, PMSR1, PNC1, PnsB1, PP2-A1, PP2-A15, PP2-B1, PP2-B10,
PP2-B11, PP2A-2, PP2CG1, PPa6, PRA1.A2, PRA1.B1, PRA1.E, PREP1, PREP2, PRF1, PRF3, PRF5, PrfB3, PRMT10, PRMT3, PRS3, PS1, PSAD-1, PSAD-2, PSAH-1, PSAT1, PSB27, PSBO2, PSD1, PTAC3,
PTAC9, PTP1, PTR1, PUB24, PUB9, PUM14, PUM20, PUM4, PUP6, PWP2, PYL10, PYL13, PYL7, QRT1, QWRF9, RAB18, RAB1C, RABA1g, RABA2D, RAD23C, RAP2.9, RARE1, RECQL2, RFC3, RH36,
RIN1, RLK902, RLP16, RLP34, RLP45, ROC5, ROS3, RPA2, RPE, RPH1, RPSAb, RPT4A, RPT6A, RRP41, RS2Z32, RSW10, RTFL15, SARA1A, SCO1, SDG20, SDH2-1, SDH2-2, SDP6, SEF, SELT,
SFC, SFGH, SHH2, SHW1, SIB1, SIGF, SIR, SIRANBP, SK13, SK20, SKIP3, SKIP4, SKOR, SKS1, sks15, SKS2, sks5, SLOMO, SLP1, SMP2, SMT1, SMT3, SNRK2.1, SNRK2.4, SOS5,
SOX, SP1L4, SPDS2, SQE2, SQE3, SR34b, SRC2, SRO2, SRS2, STE1, STN8, STP11, STT3A, SULA, SUVH3, SYN1, SYNC3, TAF12, TAF15b, TAF4B, TAPX, TBL11, TBL37, TBL45, TCH3,
TERT, TET12, TET13, TGA4, TH1, THM1, Tic20-I, Tic20-II, TIF3B1, TIL1, TIM, TIM9, TIP3;1, TIP5;1, TMM, TMN1, TMN7, TOC64-III, TOM22-V, TOM2B, TOM40, TPPG, TPS11, TRFL7, TRM10,
TRM25, TRN2, TRX z, TRX-M4, TRXF1, TT5, TT8, UBC20, UBC25, UBP18, UBP7, UBQ6, UCC3, UCP3, UDG4, UGLYAH, UGT71C5, UGT75B2, UMAMIT2, UMAMIT35, UMAMIT4, UMAMIT43-psi, UMAMIT9, UNE18, VAR3,
VAT1, VPS35C, WIP3, WOX1, WOX14, WOX7, WRKY18, WRKY24, WRKY26, WRKY27, WRKY35, WRKY58, WRKY60, WTF1, XBAT32, XDH2, XIA, XIC, XID, XIF, XND1, XT1, XTH12, XW6, XXT4,
Y14, YLMG2, ZAT7, ZEU1, ZFP5, ZPR4

Regulon: RRTF1 binding targets
Family: AP2EREBP
Product: redox responsive transcription factor 1
GEO sample: GSM1925132
